Organism: Saccharomyces cerevisiae S288C
Source: Alliance of Genome Resources disease annotations
Evidence codes: IEA electronic annotation

Associated genes (2):
- CCC2 (Cu(2+)-transporting P-type ATPase CCC2): implicated via orthology, IEA based on Atp7b (Rno)
- HEM3 (hydroxymethylbilane synthase): marker via orthology, IEA based on Hmbs (Rno)

Further genes annotated to more specific terms (138):
PRP45, POL30, CDC21, RIM8, IDP2, ARG4, TPK3, HYM1, MRL1, CTK1, ARA1, KSS1, ARE2, ZWF1, RLI1, RSC8, IRE1, RAD10, RAD52, CDC15, YJR096W, APT2, COY1, MTD1, SFH1,
YNG2, DBP1, HSH155, SAM4, SNF5, TOR1, NMA111, HSH49, CSE4, JHD2, MET12, MCD1, HOG1, SWI3, COX1, SNF2, TEP1, NOP13, SNU114, YCF1, ARE1, BPT1, MSN5, ECM21, SWT21,
TOR2, CRM1, SPE1, VPS75, ADK2, NUF2, ADE4, ROD1, FUS3, URA2, MIP1, MET13, ALD3, SNU66, GUA1, CPA2, RRI1, ARG1, LAG1, PAC1, ALD4, CSR2, YPC1, ALD6, ALD2,
ALY2, STH1, LDB19, ALY1, EST2, GTT2, RPD3, TRE1, ASN1, AVT5, CAK1, FKH1, GCN5, YDC1, YBR053C, SOD2, IQG1, ALD5, ASN2, ROG3, NSR1, PXR1, AI4, IDP3, FMS1,
PBS2, ARG3, HDA1, MUP3, CTT1, SCH9, APT1, RAD3, MPS1, ADE6, TPK1, CTA1, SMC3, CAR1, ERG13, BUD2, HNT2, STE7, CDC28, TPK2, PLC1, IDP1, TSC11, SME1, STE6,
GCY1, CYC8, ECM38, MCM1, PHO23, DED1, MUP1, AI5_ALPHA, MCM7, YPR1, ERG5, ATP4, NPL3

Disease: liver carcinoma
A liver cancer that has material basis in epithelial cells.
Identifier: DOID:686
Parent terms: is a carcinoma; is a liver cancer
Child terms with annotated genes: hepatocellular carcinoma (139)
